Lepilemur septentrionalis: curated Gene Ontology annotations
Source: UniProt-GOA
Evidence codes: ISS sequence or structural similarity

mitochondrial electron transport, NADH to ubiquinone (biological process, GO:0006120)
- MT-ND4 (NADH-ubiquinone oxidoreductase chain 4): involved in, ISS

mitochondrial respiratory chain complex I assembly (biological process, GO:0032981)
- MT-ND4: involved in, ISS

mitochondrial inner membrane (cellular component, GO:0005743)
- MT-CYB (Cytochrome b): located in, ISS
- MT-ND4: located in, ISS

NADH dehydrogenase (ubiquinone) activity (molecular function, GO:0008137)
- MT-ND4: enables, ISS
